no Intestine WBPhenotype:0001637
Caenorhabditis elegans, WormEnrichr library RNAi Phenotypes WormBase 2018

Set type: genes associated with a phenotype

Genes (22):
apr-1, dsh-2, glp-1, gsk-3, lit-1, med-1, med-2, mes-1, mex-1, mex-5, mex-6, mig-5, mom-2, mom-5, pie-1, pop-1, skn-1, sknr-1, spn-4, src-1, sys-1, wrm-1
